GO term: phosphatidylinositol metabolic process
Species: Dictyostelium discoideum
Database: Gene Ontology annotations
Description: The chemical reactions and pathways involving phosphatidylinositol, any glycophospholipid in which a sn-glycerol 3-phosphate residue is esterified to the 1-hydroxyl group of 1D-myo-inositol.
Identifier: GO:0046488
Synonyms: phosphatidylinositol metabolism; phosphoinositide metabolic process; phosphoinositide metabolism; PtdIns metabolic process; PtdIns metabolism
Parent terms: is a glycerophospholipid metabolic process
Child terms with annotated genes: phosphatidylinositol biosynthetic process (5); phosphatidylinositol catabolic process (7); phosphatidylinositol acyl-chain remodeling (2); phosphatidylinositol dephosphorylation (22)
Aspect: biological process
Evidence codes: IBA biological aspect of ancestor; IEA electronic annotation; IMP mutant phenotype

Genes annotated directly (3):
- rpkA (G-protein-coupled receptor family protein): acts upstream of or within, IMP PMID:22073313 | involved in, IEA
- DDB_G0282055 (C2 domain-containing protein): involved in, IMP PMID:30194235
- DDB_G0279397 (hypothetical protein): involved in, IBA

Genes annotated directly: involved in, IEA (9):
Dd5P3, DDB_G0267588, DDB_G0272638, DDB_G0274067, DDB_G0280377, DDB_G0286115, DDB_G0292190, pip5k3, PIPkinA

Further genes annotated to more specific terms (34):
bpnt1, Dd5P1, Dd5P2, Dd5P4, DDB_G0268652, DDB_G0269272, DDB_G0269448, DDB_G0269848, DDB_G0271610, DDB_G0274537, DDB_G0278311, DDB_G0281427, DDB_G0281845, DDB_G0284481, DDB_G0284857, DDB_G0288523, DDB_G0288731, DDB_G0289233, DDB_G0290005, DDB_G0290653, DDB_G0292920, DDB_G0293258, impa1, pats1, pikA,
pikB, plbA, plbB, plbC, plbD, plbE, plbF, plbG, sac1
